Disease: thrombophlebitis
Species: Rattus norvegicus
Database: Alliance of Genome Resources disease annotations
Description: A phlebitis that results from a blood clot in the vessel.
Identifier: DOID:3875
Synonyms: phlebitis and thrombophlebitis of superficial vessels of lower extremities; phlegmasia alba dolens; superficial thrombophlebitis of leg; thrombophlebitis of a superficial leg vein; thrombophlebitis of superficial veins of lower extremity
Parent terms: is a phlebitis; is a Venous Thrombosis
Evidence codes: IEA electronic annotation; IMP mutant phenotype

Associated genes (12):
- H2-m10.6l (histocompatibility 2, M region locus 10.6 like): implicated via orthology, IEA based on HLA-B (Hsa)
- Mir223 (microRNA 223): implicated, IMP PMID:32141571
- RT1-A1 (RT1 class Ia, locus A1): implicated via orthology, IEA based on HLA-B (Hsa)
- RT1-A2 (RT1 class Ia, locus A2): implicated via orthology, IEA based on HLA-B (Hsa)
- RT1-CE1 (RT1 class I, locus1): implicated via orthology, IEA based on HLA-B (Hsa)
- RT1-CE11 (RT1 class I, locus CE11): implicated via orthology, IEA based on HLA-B (Hsa)
- RT1-CE14 (RT1 class I, locus CE14): implicated via orthology, IEA based on HLA-B (Hsa)
- RT1-CE16 (RT1 class I, locus CE16): implicated via orthology, IEA based on HLA-B (Hsa)
- RT1-CE2 (RT1 class I, locus CE2): implicated via orthology, IEA based on HLA-B (Hsa)
- RT1-M10-ps4 (RT1 class I, locus M10, pseudogene 4): implicated via orthology, IEA based on HLA-B (Hsa)
- RT1-M2 (RT1 class Ib, locus M2): implicated via orthology, IEA based on HLA-B (Hsa)
- RT1-S3 (RT1 class Ib, locus S3): implicated via orthology, IEA based on HLA-B (Hsa)
